# D 4476

Organism: Homo sapiens
Source: DSigDB
Evidence: kinase inhibitor profiling, MRC panel

Targets (1):
- CSNK1D (casein kinase 1 delta): 3.0% of control activity at 10.00uM
